Organism: Mus musculus
Source: miEAA, NPInter mature

microRNAs (2):
- mmu-miR-1928
- mmu-miR-490-3p

microRNA set: NONMMUG006840
